Compounds and their targets, DrugCentral
Organism: Mycobacterium fortuitum

sulfapyridine: Dihydropteroate synthase type-1 (sulI; enzyme)
